Gene set: 1,1-Dichloroethylene epoxide
Species: Homo sapiens
Database: Harmonizome dataset HMDB Metabolites of Enzymes
Description: An epoxide that has formula C2H2Cl2O. (Chemical Entities of Biological Interest Ontology, CHEBI_34032)
Link: http://www.hmdb.ca/metabolites/HMDB60333
Set type: metabolite
Association: protein-metabolite associations by manual literature curation
Measurement: association by literature curation

Genes (19):
GSTO1 GSTA3 GSTO2 GSTK1 GSTP1 GSTM2 GSTM4 MGST3 MGST2 GSTA1 GSTA5 GSTT2B GSTT1 MGST1 GSTA2 GSTM1 GSTM3 GSTA4 GSTM5
